Organism: Homo sapiens
Source: miEAA, miRWalk Diseases mature

microRNAs (3):
hsa-miR-101-3p hsa-miR-143-3p hsa-miR-21-5p

microRNA set: Carcinoma Transitional Cell
